Organism: Homo sapiens
Source: miEAA, miRTarBase mature

microRNAs (133):
hsa-miR-1228-3p, hsa-miR-122b-3p, hsa-miR-1247-3p, hsa-miR-1273h-5p, hsa-miR-129-1-3p, hsa-miR-129-2-3p, hsa-miR-145-3p, hsa-miR-149-3p, hsa-miR-1827, hsa-miR-1910-3p, hsa-miR-193b-5p, hsa-miR-19a-5p, hsa-miR-19b-1-5p, hsa-miR-19b-2-5p, hsa-miR-21-3p, hsa-miR-24-3p, hsa-miR-2467-3p, hsa-miR-25-3p, hsa-miR-302b-5p, hsa-miR-302c-5p, hsa-miR-302d-5p, hsa-miR-30b-3p, hsa-miR-30c-1-3p, hsa-miR-30c-2-3p, hsa-miR-3122,
hsa-miR-3123, hsa-miR-3149, hsa-miR-3154, hsa-miR-3160-3p, hsa-miR-3165, hsa-miR-3179, hsa-miR-3190-3p, hsa-miR-3190-5p, hsa-miR-32-5p, hsa-miR-342-3p, hsa-miR-3612, hsa-miR-3613-3p, hsa-miR-3621, hsa-miR-363-3p, hsa-miR-3664-3p, hsa-miR-3665, hsa-miR-367-3p, hsa-miR-3689a-3p, hsa-miR-3689b-3p, hsa-miR-3689c, hsa-miR-3689d, hsa-miR-3714, hsa-miR-376b-5p, hsa-miR-376c-5p, hsa-miR-377-5p,
hsa-miR-383-3p, hsa-miR-3913-5p, hsa-miR-3925-5p, hsa-miR-3926, hsa-miR-3936, hsa-miR-3974, hsa-miR-3975, hsa-miR-411-5p, hsa-miR-4257, hsa-miR-4284, hsa-miR-4325, hsa-miR-4327, hsa-miR-4433a-3p, hsa-miR-450a-1-3p, hsa-miR-4537, hsa-miR-455-3p, hsa-miR-4633-3p, hsa-miR-4659a-5p, hsa-miR-4659b-5p, hsa-miR-4695-5p, hsa-miR-4722-5p, hsa-miR-4728-5p, hsa-miR-4736, hsa-miR-4768-3p, hsa-miR-4775,
hsa-miR-4776-3p, hsa-miR-4786-5p, hsa-miR-505-3p, hsa-miR-510-5p, hsa-miR-512-5p, hsa-miR-548ae-3p, hsa-miR-548ah-3p, hsa-miR-548aj-3p, hsa-miR-548am-3p, hsa-miR-548aq-3p, hsa-miR-548j-3p, hsa-miR-548s, hsa-miR-548x-3p, hsa-miR-558, hsa-miR-5582-3p, hsa-miR-5590-5p, hsa-miR-564, hsa-miR-580-3p, hsa-miR-590-3p, hsa-miR-6077, hsa-miR-6086, hsa-miR-6089, hsa-miR-6134, hsa-miR-6499-3p, hsa-miR-650,
hsa-miR-6500-5p, hsa-miR-6511a-5p, hsa-miR-6513-5p, hsa-miR-6516-5p, hsa-miR-652-3p, hsa-miR-665, hsa-miR-6770-5p, hsa-miR-6771-3p, hsa-miR-6779-5p, hsa-miR-6780a-5p, hsa-miR-6785-5p, hsa-miR-6788-5p, hsa-miR-6789-3p, hsa-miR-6799-5p, hsa-miR-6808-5p, hsa-miR-6832-5p, hsa-miR-6840-3p, hsa-miR-6849-3p, hsa-miR-6851-5p, hsa-miR-6874-5p, hsa-miR-6880-5p, hsa-miR-6883-5p, hsa-miR-6893-5p, hsa-miR-7-5p, hsa-miR-7106-5p,
hsa-miR-769-5p, hsa-miR-7703, hsa-miR-7977, hsa-miR-8055, hsa-miR-887-5p, hsa-miR-92a-3p, hsa-miR-92b-3p, hsa-miR-940

microRNA set: GGCX
